Gene set: Primary sclerosing cholangitis
Species: Homo sapiens
Database: Enrichr library Rare Diseases AutoRIF Gene Lists
Set type: genes associated with a disease
Resource: https://amp.pharm.mssm.edu/geneshot/

Genes (105):
HP, CCL4, ABO, PTS, KY, CYP7A1, OPTN, CRP, BAD, IL21, MST1, MARCO, CEACAM5, TGFB1, MKI67, ABCB4, APC, EPCAM, CYP3A5, ANG, F2, CD28, CAST, DDC, ERBB2,
ACR, DCD, GAN, CYP3A4, FAP, MPO, CD14, CCR9, TP53, AIP, CD19, CTSG, CCL2, NODAL, CDKN2A, PDC, C3, BTC, NOD2, PTGS2, NISCH, EGFR, FUT2, C2, IL17C,
FGF19, BCR, MIP, CD86, IL2, POLE, CLDN1, DCDC2, CCL25, PNPLA3, TOX, AFP, KIT, MADCAM1, HLA-C, CD1A, VDR, ICAM1, STAT3, TLE5, TLR4, ITCH, SLA, CD4, GP2,
COIL, CYP2D6, GPBAR1, CCR5, PML, CD40, HGD, NUCLEOLIN, CD80, SP100, HLA-B, HLA-A, CD44, MICA, F3, REN, HLA-DRB3, FOXP3, IL10, BPI, HLA-DRB1, FAS, RHO, IL6, ABCB11,
CFTR, TNF, HLA-DQB1, CD68, RELA
